Central Centrifugal Cicatricial Alopecia
Rattus norvegicus, Rat Genome Database disease ontology annotations

Central centrifugal cicatricial alopecia (CCCA) is the most common type of primary scarring alopecia affecting women of African ancestry, with an estimated prevalence of 2.7 to 5.6%. It may be triggered by hair-grooming habits; however, familial occurrence has been reported. Mean age at presentation is 36 years. The first sign is often unexplained hair breakage, followed by hair thinning, primarily involving the vertex scalp and progressing centrifugally. Histopathologic examination shows varying degrees of lymphocytic inflammation, follicular degeneration, and fibrosis. (OMIM)

Identifier: DOID:9007442
Synonyms: CCCA
Parent terms: is a alopecia
Evidence codes: ISO sequence orthology

Genes annotated directly (1):
- Padi3 (peptidyl arginine deiminase 3): ISO from ClinVar PMID:25741868
